decreased corpus callosum size
Mus musculus (genes given as human orthologs), Harmonizome dataset MPO Gene-Phenotype Associations

smaller thick bundle of nerve fibers comprising a commissural plate connecting the two cerebral hemispheres; it consists of contralateral axon projections that provides communications between the right and left cerebral hemispheres (Mammalian Phenotype Ontology, MP_0000781)

Link: http://www.informatics.jax.org/searches/Phat.cgi?id=MP:0000781
Set type: phenotype
Association: gene-phenotype associations from phenotyping studies of knockout mice
Measurement: association by various assays depending on phenotype

Genes (29):
AKT3, ANK2, AP4E1, APP, ARHGAP5, CDK5R1, CLIP2, CTNNB1, DRAXIN, EIF4H, EMX2, FYN, FZD3, GFAP, MAP1B, MAP3K12, MYCBP2, NIPBL, NPC1, PFDN1, ROBO1, RPGRIP1L, SLC12A6, SOX2, SUZ12,
ULK4, USP14, WASF1, ZIC2
